Set: Nicotinate and nicotinamide metabolism
Species: Drosophila melanogaster
Database: FlyEnrichr library KEGG 2019
Set type: genes taking part in a curated pathway

Genes (15):
CG18128, cN-IIIB, CG42249, Nadsyn, Nmnat, CG30103, Nadk1a, CG11883, Nadk1b, Nt5b, veil, Nadk2, CG16758, Naprt, NT5E-2
